# DIP2C

Organism: Homo sapiens
Source: miEAA, NPInter mature

microRNAs (36):
- hsa-miR-106a-3p
- hsa-miR-106b-3p
- hsa-miR-146a-3p
- hsa-miR-17-3p
- hsa-miR-181a-3p
- hsa-miR-181b-5p
- hsa-miR-181c-3p
- hsa-miR-181d-5p
- hsa-miR-197-3p
- hsa-miR-20a-3p
- hsa-miR-20b-3p
- hsa-miR-29a-3p
- hsa-miR-29b-1-5p
- hsa-miR-29b-2-5p
- hsa-miR-29c-3p
- hsa-miR-3143
- hsa-miR-3159
- hsa-miR-3189-3p
- hsa-miR-374a-3p
- hsa-miR-374b-3p
- hsa-miR-410-3p
- hsa-miR-421
- hsa-miR-4262
- hsa-miR-4272
- hsa-miR-4287
- hsa-miR-505-3p
- hsa-miR-519d-3p
- hsa-miR-526b-3p
- hsa-miR-543
- hsa-miR-545-3p
- hsa-miR-623
- hsa-miR-634
- hsa-miR-758-3p
- hsa-miR-767-3p
- hsa-miR-770-5p
- hsa-miR-93-3p
